Organism: Mus musculus
Source: MSigDB 2026.2.Mm, GO biological process

Members (15):
Tbcd, Dsg3, Vcl, Zfp703, Abi2, Ctnnb1, Pak2, Actb, Clmp, Fer, Jam3, Ramp2, Hipk1, Smad7, Dlg5

Set: GOBP_ADHERENS_JUNCTION_ASSEMBLY
adherens junction assembly
Exact source: GO:0034333
